Organism: Homo sapiens
Source: Probes & Drugs

Targets (4):
- ADORA1 (adenosine A1 receptor): cellular pActivity 6.45
- ADORA2A (adenosine A2a receptor): cellular pActivity 6.3
- ADORA2B (adenosine A2b receptor): cellular pActivity 6.44
- ADORA3 (adenosine A3 receptor): cellular pActivity 6.63

Compound: PD179779
